Organism: Drosophila melanogaster
Source: Alliance of Genome Resources disease annotations
Evidence codes: IEA electronic annotation

Associated genes (1):
- aay (astray): implicated via orthology, IEA based on PSPH (Hsa)

Disease: PSPH deficiency
A serine deficiency that has material basis in deficiency of phosphoserine phosphatase impeding the synthesis of L-serine.
Identifier: DOID:0050724
Synonyms: DEFICIENCY OF PHOSPHOSERINE PHOSPHATASE; phosphoserine phosphatase deficiency; PSPHD; PSPH-RELATED CONDITION
Parent terms: is a serine deficiency; is a Growth Disorders; is a Psychomotor Disorders
